Organism: Schizosaccharomyces pombe
Source: Gene Ontology annotations
Aspect: biological process
Evidence codes: IBA biological aspect of ancestor; IEA electronic annotation; ISO sequence orthology

Genes annotated directly (2):
- ach1 (acetyl-CoA hydrolase): involved in, IEA; IBA
- iah1: involved in, ISO

Further genes annotated to more specific terms (1):
- atd1 (aldehyde dehydrogenase)

GO term: acetate metabolic process
The chemical reactions and pathways involving acetate, the anion of acetic acid.
Identifier: GO:0006083
Synonyms: acetate metabolism
Parent terms: is a monocarboxylic acid metabolic process
Child terms with annotated genes: pyruvate fermentation to acetate (1)
